Gene class: Porin
Species: Homo sapiens
Database: Human Protein Atlas

Genes (5):
- VDAC2 (voltage dependent anion channel 2)
- TOMM40L (translocase of outer mitochondrial membrane 40 like)
- VDAC1 (voltage dependent anion channel 1)
- VDAC3 (voltage dependent anion channel 3)
- TOMM40 (translocase of outer mitochondrial membrane 40)
